Organism: Homo sapiens
Source: Harmonizome dataset GO Biological Process Annotations
Set type: biological process
Association: gene-biological process associations from curated gene annotations
Measurement: association by literature curation

Genes (67):
- ANAPC1 (anaphase promoting complex subunit 1)
- ANAPC10 (anaphase promoting complex subunit 10)
- ANAPC11 (anaphase promoting complex subunit 11)
- ANAPC2 (anaphase promoting complex subunit 2)
- ANAPC4 (anaphase promoting complex subunit 4)
- ANAPC5 (anaphase promoting complex subunit 5)
- ANAPC7 (anaphase promoting complex subunit 7)
- APC (APC regulator of Wnt signaling pathway)
- ATM (ATM serine/threonine kinase)
- ATRAID (all-trans retinoic acid induced differentiation factor)
- BAG5 (BAG cochaperone 5)
- BAG6 (BAG cochaperone 6)
- BUB1 (BUB1 mitotic checkpoint serine/threonine kinase)
- BUB1B (BUB1 mitotic checkpoint serine/threonine kinase B)
- BUB3 (BUB3 mitotic checkpoint protein)
- CCAR2 (cell cycle and apoptosis regulator 2)
- CDC16 (cell division cycle 16)
- CDC20 (cell division cycle 20)
- CDC23 (cell division cycle 23)
- CDC26 (cell division cycle 26)
- CDC27 (cell division cycle 27)
- CENPF (centromere protein F)
- CSNK2A1 (casein kinase 2 alpha 1)
- CSNK2A2 (casein kinase 2 alpha 2)
- DAB2IP (DAB2 interacting protein)
- FBXO5 (F-box protein 5)
- FHIT (fragile histidine triad diadenosine triphosphatase)
- GABARAPL2 (GABA type A receptor associated protein like 2)
- GIPC1 (GIPC PDZ domain containing family member 1)
- HFE (homeostatic iron regulator)
- HSP90AB1 (heat shock protein 90 alpha family class B member 1)
- KLHL22 (kelch like family member 22)
- MAD1L1 (mitotic arrest deficient 1 like 1)
- MAD2L1 (mitotic arrest deficient 2 like 1)
- MAD2L2 (mitotic arrest deficient 2 like 2)
- N4BP1 (NEDD4 binding protein 1)
- NELL1 (neural EGFL like 1)
- OPHN1 (oligophrenin 1)
- PARK7 (Parkinsonism associated deglycase)
- PBK (PDZ binding kinase)
- PDCL3 (phosducin like 3)
- PLK1 (polo like kinase 1)
- PML (PML nuclear body scaffold)
- PRKCG (protein kinase C gamma)
- PSEN1 (presenilin 1)
- PSMF1 (proteasome inhibitor subunit 1)
- PSMG2 (proteasome assembly chaperone 2)
- SENP1 (SUMO specific peptidase 1)
- SHH (sonic hedgehog signaling molecule)
- STIL (STIL centriolar assembly protein)
- SUFU (SUFU negative regulator of hedgehog signaling)
- SVIP (small VCP interacting protein)
- TAF9 (TATA-box binding protein associated factor 9)
- TEX14 (testis expressed 14, intercellular bridge forming factor)
- TLK2 (tousled like kinase 2)
- TPR (translocated promoter region, nuclear basket protein)
- TRIM39 (tripartite motif containing 39)
- TTK (TTK protein kinase)
- UBE2C (ubiquitin conjugating enzyme E2 C)
- UBE2D1 (ubiquitin conjugating enzyme E2 D1)
- UBE2E1 (ubiquitin conjugating enzyme E2 E1)
- UBXN1 (UBX domain protein 1)
- USP14 (ubiquitin specific peptidase 14)
- USP44 (ubiquitin specific peptidase 44)
- WAC (WW domain containing adaptor with coiled-coil)
- WNT1 (Wnt family member 1)
- ZNF207 (zinc finger protein 207)

Set: negative regulation of proteolysis involved in cellular protein catabolic process
Any process that stops, prevents or reduces the frequency, rate or extent of proteolysis involved in cellular protein catabolic process. (Gene Ontology, GO_1903051)
Link: http://amigo.geneontology.org/amigo/term/GO:1903051
